tube formation
Homo sapiens, miEAA, miRPathDB GO Biological process mature

microRNAs (36):
- hsa-miR-153-3p
- hsa-miR-6774-3p
- hsa-miR-221-3p
- hsa-miR-210-3p
- hsa-miR-4667-5p
- hsa-miR-144-3p
- hsa-miR-6814-3p
- hsa-miR-429
- hsa-miR-92a-2-5p
- hsa-miR-200a-3p
- hsa-miR-8089
- hsa-miR-3618
- hsa-miR-422a
- hsa-miR-324-3p
- hsa-miR-127-3p
- hsa-miR-200c-3p
- hsa-miR-146a-5p
- hsa-miR-101-3p
- hsa-miR-186-5p
- hsa-miR-491-5p
- hsa-miR-215-5p
- hsa-miR-6872-5p
- hsa-miR-6740-5p
- hsa-miR-22-3p
- hsa-miR-199b-5p
- hsa-miR-145-5p
- hsa-miR-138-5p
- hsa-miR-451a
- hsa-miR-212-3p
- hsa-miR-203a-3p
- hsa-miR-624-3p
- hsa-miR-199a-5p
- hsa-miR-4700-5p
- hsa-miR-21-5p
- hsa-miR-140-5p
- hsa-miR-31-5p
